# prion formation: decreased

Organism: Saccharomyces cerevisiae S288C
Source: Saccharomyces Genome Database phenotype annotations

The conversion from the state of being prion-free to the state of having prions.

Genes whose perturbation gives this phenotype (79):
- MRPL50 (mitochondrial 54S ribosomal protein bL9m MRPL50): null, systematic mutation set, reduced [GAR+] induction upon exposure to Staphylococcus hominis PMID:25171409
- YDL068W: null, systematic mutation set, reduced [GAR+] induction upon exposure to Staphylococcus hominis PMID:25171409
- BEM1 (phosphatidylinositol-3-phosphate-binding protein BEM1): null, classical genetics PMID:19067491
- GPT2 (bifunctional glycerol-3-phosphate/glycerone-phosphate O-acyltransferase GPT2): null, systematic mutation set, reduced [GAR+] induction upon exposure to Staphylococcus hominis PMID:25171409
- SLT2 (mitogen-activated serine/threonine-protein kinase SLT2): null, systematic mutation set, reduced [GAR+] induction upon exposure to Staphylococcus hominis PMID:25171409
- YPK9 (putative acid anhydride hydrolase): null, systematic mutation set, reduced [GAR+] induction upon exposure to Staphylococcus hominis PMID:25171409
- ERG5 (C-22 sterol desaturase): null, systematic mutation set, reduced [GAR+] induction upon exposure to Staphylococcus hominis PMID:25171409
- YNL046W (uncharacterized protein): null, systematic mutation set, reduced [GAR+] induction upon exposure to Staphylococcus hominis PMID:25171409
- PTC5 (type 2C protein phosphatase PTC5): null, systematic mutation set, reduced [GAR+] induction upon exposure to Staphylococcus hominis PMID:25171409
- SDS3 (Sds3p): null, classical genetics PMID:19067491
- TRK2 (Trk2p): null, systematic mutation set, reduced [GAR+] induction upon exposure to Staphylococcus hominis PMID:25171409
- YPL216W (uncharacterized protein): null, systematic mutation set, reduced [GAR+] induction upon exposure to Staphylococcus hominis PMID:25171409
- ATS1 (Ats1p): null, systematic mutation set, reduced [GAR+] induction upon exposure to Staphylococcus hominis PMID:25171409
- XPT1 (xanthine phosphoribosyltransferase): null, systematic mutation set, reduced [GAR+] induction upon exposure to Staphylococcus hominis PMID:25171409
- SSP120 (nucleobindin SSP120): null, systematic mutation set, reduced [GAR+] induction upon exposure to Staphylococcus hominis PMID:25171409
- RGT1 (Rgt1p): null, classical genetics PMID:19797769
- PTH1 (aminoacyl-tRNA hydrolase): null, systematic mutation set, reduced [GAR+] induction upon exposure to Staphylococcus hominis PMID:25171409
- VID30 (glucose-induced degradation complex subunit VID30): null, systematic mutation set, reduced [GAR+] induction upon exposure to Staphylococcus hominis PMID:25171409
- MON2 (Mon2p): null, systematic mutation set, reduced [GAR+] induction upon exposure to Staphylococcus hominis PMID:25171409
- DOA1 (Doa1p): null, classical genetics PMID:19067491
- ADE57 (bifunctional aminoimidazole ribotide synthase/glycinamide ribotide synthase): null, systematic mutation set, reduced [GAR+] induction upon exposure to Staphylococcus hominis PMID:25171409
- NEW1 (New1p): null, classical genetics PMID:19067491
- NRK1 (ribosylnicotinamide kinase): null, systematic mutation set, reduced [GAR+] induction upon exposure to Staphylococcus hominis PMID:25171409
- YML089C: null, systematic mutation set, reduced [GAR+] induction upon exposure to Staphylococcus hominis PMID:25171409
- STD1 (Std1p): null, classical genetics PMID:19797769
- CSM3 (Csm3p): null, classical genetics PMID:19067491
- TRP2 (anthranilate synthase TRP2): null, systematic mutation set, reduced [GAR+] induction upon exposure to Staphylococcus hominis PMID:25171409
- COT1 (metal cation transporter COT1): null, systematic mutation set, reduced [GAR+] induction upon exposure to Staphylococcus hominis PMID:25171409
- ATX1 (copper metallochaperone ATX1): null, systematic mutation set, reduced [GAR+] induction upon exposure to Staphylococcus hominis PMID:25171409
- GSH2 (glutathione synthase): null, systematic mutation set, reduced [GAR+] induction upon exposure to Staphylococcus hominis PMID:25171409
- TAH1 (Tah1p): overexpression, classical genetics, decrease in the frequency of de novo [URE3] appearance PMID:33811921
- ROD1 (Rod1p): null, systematic mutation set, reduced [GAR+] induction upon exposure to Staphylococcus hominis PMID:25171409
- SSK2 (mitogen-activated protein kinase kinase kinase SSK2): null, classical genetics PMID:19067491
- CQD1 (Cqd1p): null, systematic mutation set, reduced [GAR+] induction upon exposure to Staphylococcus hominis PMID:25171409
- ELO3 (fatty acid elongase ELO3): null, classical genetics PMID:19797769
- YDR401W: null, systematic mutation set, reduced [GAR+] induction upon exposure to Staphylococcus hominis PMID:25171409
- MRP21 (mitochondrial 37S ribosomal protein bS21m MRP21): null, systematic mutation set, reduced [GAR+] induction upon exposure to Staphylococcus hominis PMID:25171409
- VID28 (glucose-induced degradation complex subunit VID28): null, classical genetics PMID:19067491
- PRE9 (proteasome core particle subunit alpha 3): null, classical genetics PMID:19067491
- APM1 (Apm1p): null, systematic mutation set, reduced [GAR+] induction upon exposure to Staphylococcus hominis PMID:25171409
- YPL102C: null, systematic mutation set, reduced [GAR+] induction upon exposure to Staphylococcus hominis PMID:25171409
- MTH1 (Mth1p): null, classical genetics PMID:19797769; overexpression, classical genetics PMID:19797769; null, systematic mutation set, reduced [GAR+] induction upon exposure to Staphylococcus hominis PMID:25171409
- RAS2 (Ras family GTPase RAS2): null, systematic mutation set, reduced [GAR+] induction upon exposure to Staphylococcus hominis PMID:25171409
- CDC40 (Cdc40p): null, systematic mutation set, reduced [GAR+] induction upon exposure to Staphylococcus hominis PMID:25171409
- NDE2 (NADH-ubiquinone reductase (H(+)-translocating) NDE2): null, systematic mutation set, reduced [GAR+] induction upon exposure to Staphylococcus hominis PMID:25171409
- REX2 (Rex2p): null, systematic mutation set, reduced [GAR+] induction upon exposure to Staphylococcus hominis PMID:25171409
- YAF9 (YEATS domain-containing protein YAF9): null, classical genetics PMID:19067491
- HFA1 (acetyl-CoA carboxylase HFA1): null, systematic mutation set, reduced [GAR+] induction upon exposure to Staphylococcus hominis PMID:25171409
- THP1 (Thp1p): null, systematic mutation set, reduced [GAR+] induction upon exposure to Staphylococcus hominis PMID:25171409
- ACO1 (aconitate hydratase ACO1): null, systematic mutation set, reduced [GAR+] induction upon exposure to Staphylococcus hominis PMID:25171409
- BNA4 (kynurenine 3-monooxygenase): null, systematic mutation set, reduced [GAR+] induction upon exposure to Staphylococcus hominis PMID:25171409
- SOK2 (Sok2p): null, systematic mutation set, reduced [GAR+] induction upon exposure to Staphylococcus hominis PMID:25171409
- RGS2 (GTPase-activating protein RGS2): null, systematic mutation set, reduced [GAR+] induction upon exposure to Staphylococcus hominis PMID:25171409
- YGL165C: null, systematic mutation set, reduced [GAR+] induction upon exposure to Staphylococcus hominis PMID:25171409
- SFB3 (Sfb3p): null, classical genetics PMID:19797769
- MET7 (tetrahydrofolate synthase): null, systematic mutation set, reduced [GAR+] induction upon exposure to Staphylococcus hominis PMID:25171409
- COA6 (Coa6p): null, systematic mutation set, reduced [GAR+] induction upon exposure to Staphylococcus hominis PMID:25171409
- DOA4 (ubiquitin-specific protease DOA4): null, systematic mutation set, reduced [GAR+] induction upon exposure to Staphylococcus hominis PMID:25171409
- YGR210C (uncharacterized protein): null, systematic mutation set, reduced [GAR+] induction upon exposure to Staphylococcus hominis PMID:25171409
- UBI4 (ubiquitin): null, systematic mutation set, reduced [GAR+] induction upon exposure to Staphylococcus hominis PMID:25171409
- COX7 (cytochrome c oxidase subunit VII): null, systematic mutation set, reduced [GAR+] induction upon exposure to Staphylococcus hominis PMID:25171409
- YAL037W (uncharacterized protein): null, systematic mutation set, reduced [GAR+] induction upon exposure to Staphylococcus hominis PMID:25171409
- YMR245W: null, systematic mutation set, reduced [GAR+] induction upon exposure to Staphylococcus hominis PMID:25171409
- LDB19 (Ldb19p): null, systematic mutation set, reduced [GAR+] induction upon exposure to Staphylococcus hominis PMID:25171409
- KES1 (oxysterol-binding protein KES1): null, systematic mutation set, reduced [GAR+] induction upon exposure to Staphylococcus hominis PMID:25171409
- RNQ1 (prion domain-containing protein RNQ1): null, classical genetics PMID:19067491
- ATG41 (Atg41p): null, classical genetics PMID:19067491
- NIS1 (Nis1p): null, systematic mutation set, reduced [GAR+] induction upon exposure to Staphylococcus hominis PMID:25171409
- RIM21 (Rim21p): null, systematic mutation set, reduced [GAR+] induction upon exposure to Staphylococcus hominis PMID:25171409
- PIP2 (oleate-activated transcription factor PIP2): null, systematic mutation set, reduced [GAR+] induction upon exposure to Staphylococcus hominis PMID:25171409
- VMS1 (Vms1p): null, systematic mutation set, reduced [GAR+] induction upon exposure to Staphylococcus hominis PMID:25171409
- PET111 (Pet111p): null, systematic mutation set, reduced [GAR+] induction upon exposure to Staphylococcus hominis PMID:25171409
- NTA1 (amidase): null, classical genetics PMID:19067491
- CYC3 (holocytochrome c synthase CYC3): null, systematic mutation set, reduced [GAR+] induction upon exposure to Staphylococcus hominis PMID:25171409
- ASH1 (DNA-binding transcription repressor ASH1): null, systematic mutation set, reduced [GAR+] induction upon exposure to Staphylococcus hominis PMID:25171409
- RPL24B (60S ribosomal protein eL24 RPL24B): null, classical genetics, frequency of de novo [URE3] generation (overproducing the Ure2p N-terminal domain, AA 1-65) is reduc PMID:42631351
- GMC1 (putative oxidoreductase): null, systematic mutation set, reduced [GAR+] induction upon exposure to Staphylococcus hominis PMID:25171409
- SUP35 (translation termination factor GTPase eRF3): dominant negative, classical genetics, [PSI+] variants are inhibited at distinct doses of SUP35-G58D PMID:29084237
- UPS2 (Ups2p): null, systematic mutation set, reduced [GAR+] induction upon exposure to Staphylococcus hominis PMID:25171409
